Organism: Homo sapiens
Source: Human Phenotype Ontology gene annotations

Genes with this phenotype in their diseases (20):
- PMM2 (phosphomannomutase 2): PMM2-CDG (ORPHA:79318, occasional)
- NPHS1 (NPHS1 adhesion molecule, nephrin): Congenital nephrotic syndrome, Finnish type (ORPHA:839, very frequent)
- MT-TV (mitochondrially encoded tRNA valine): Mitochondrial DNA-associated Leigh syndrome (ORPHA:255210, occasional)
- MT-ND2 (mitochondrially encoded NADH dehydrogenase 2): Mitochondrial DNA-associated Leigh syndrome (ORPHA:255210, occasional)
- MRPS22 (mitochondrial ribosomal protein S22): hypotonia with lactic acidemia and hyperammonemia (OMIM:611719)
- OCRL (OCRL inositol polyphosphate-5-phosphatase): Oculocerebrorenal syndrome of Lowe (ORPHA:534, very frequent)
- SHPK (sedoheptulokinase): Isolated sedoheptulokinase deficiency (ORPHA:440713, frequent)
- MT-TK (mitochondrially encoded tRNA lysine): Mitochondrial DNA-associated Leigh syndrome (ORPHA:255210, occasional)
- MT-ND4 (mitochondrially encoded NADH dehydrogenase 4): Mitochondrial DNA-associated Leigh syndrome (ORPHA:255210, occasional)
- MT-ND5 (mitochondrially encoded NADH dehydrogenase 5): Mitochondrial DNA-associated Leigh syndrome (ORPHA:255210, occasional)
- MT-ND6 (mitochondrially encoded NADH dehydrogenase 6): Mitochondrial DNA-associated Leigh syndrome (ORPHA:255210, occasional)
- MT-TL1 (mitochondrially encoded tRNA leucine 1 (UUA/G)): Mitochondrial DNA-associated Leigh syndrome (ORPHA:255210, occasional)
- SLC7A7 (solute carrier family 7 member 7): Lysinuric protein intolerance (ORPHA:470, frequent)
- GLA (galactosidase alpha): Fabry disease (ORPHA:324, frequent)
- SLC22A12 (solute carrier family 22 member 12): Hereditary renal hypouricemia (ORPHA:94088, frequent)
- SLC2A9 (solute carrier family 2 member 9): Hereditary renal hypouricemia (ORPHA:94088, frequent)
- MT-ND1 (mitochondrially encoded NADH dehydrogenase 1): Mitochondrial DNA-associated Leigh syndrome (ORPHA:255210, occasional)
- MT-TW (mitochondrially encoded tRNA tryptophan): Mitochondrial DNA-associated Leigh syndrome (ORPHA:255210, occasional)
- MT-ND3 (mitochondrially encoded NADH dehydrogenase 3): Mitochondrial DNA-associated Leigh syndrome (ORPHA:255210, occasional)
- MT-ATP6 (mitochondrially encoded ATP synthase 6): Mitochondrial DNA-associated Leigh syndrome (ORPHA:255210, occasional)

Further genes annotated to more specific terms (81):
- ACE (angiotensin I converting enzyme)
- ACP5 (acid phosphatase 5, tartrate resistant)
- AGT (angiotensinogen)
- AGTR1 (angiotensin II receptor type 1)
- ALMS1 (ALMS1 centrosome and basal body associated protein)
- ANTXR1 (ANTXR cell adhesion molecule 1)
- APOA4 (apolipoprotein A4)
- BAZ1B (bromodomain adjacent to zinc finger domain 1B)
- BCS1L (BCS1 ubiquinol-cytochrome c reductase complex chaperone)
- BSND (barttin CLCNK type accessory subunit beta)
- BTNL2 (butyrophilin like 2)
- BUD23 (BUD23 rRNA methyltransferase and ribosome maturation factor)
- CEP83 (centrosomal protein 83)
- CLCN5 (Cl-/H+ antiporter 5)
- CLCNKB (chloride voltage-gated channel Kb)
- CLIP2 (CAP-Gly domain containing linker protein 2)
- CPT2 (carnitine palmitoyltransferase 2)
- CRB2 (crumbs cell polarity complex component 2)
- CTNS (cystinosin, lysosomal cystine transporter)
- DCDC2 (doublecortin domain containing 2)
- DGKE (diacylglycerol kinase epsilon)
- DNAJC30 (DnaJ heat shock protein family (Hsp40) member C30)
- DPH1 (diphthamide biosynthesis 1)
- DPH2 (diphthamide biosynthesis 2)
- EIF4H (eukaryotic translation initiation factor 4H)
- ELN (elastin)
- EXOC3L2 (exocyst complex component 3 like 2)
- FAN1 (FANCD2 and FANCI associated nuclease 1)
- FKBP6 (FKBP prolyl isomerase family member 6 (inactive))
- FOXC2 (forkhead box C2)
- FOXP3 (forkhead box P3)
- GBE1 (1,4-alpha-glucan branching enzyme 1)
- GLIS2 (GLIS family zinc finger 2)
- GTF2I (general transcription factor IIi)
- GTF2IRD1 (GTF2I repeat domain containing 1)
- GTF2IRD2 (GTF2I repeat domain containing 2)
- HLA-DRB1 (major histocompatibility complex, class II, DR beta 1)
- IFT122 (intraflagellar transport 122)
- IFT140 (intraflagellar transport 140)
- IFT54 (intraflagellar transport 54)
- INVS (inversin)
- ITGA3 (integrin subunit alpha 3)
- LAMA3 (laminin subunit alpha 3)
- LAMB3 (laminin subunit beta 3)
- LAMC2 (laminin subunit gamma 2)
- LIMK1 (LIM domain kinase 1)
- METTL27 (methyltransferase like 27)
- MMUT (methylmalonyl-CoA mutase)
- MRPL3 (mitochondrial ribosomal protein L3)
- MUC1 (mucin 1, cell surface associated)
- MYO1E (myosin IE)
- NCF1 (neutrophil cytosolic factor 1)
- NDUFAF6 (NADH:ubiquinone oxidoreductase complex assembly factor 6)
- NPHP1 (nephrocystin 1)
- NPHP3 (nephrocystin 3)
- NPHP4 (nephrocystin 4)
- NUP107 (nucleoporin 107)
- NUP133 (nucleoporin 133)
- OAS2 (2'-5'-oligoadenylate synthetase 2)
- PKHD1 (PKHD1 ciliary IPT domain containing fibrocystin/polyductin)
- PTPRO (protein tyrosine phosphatase receptor type O)
- PUS3 (pseudouridine synthase 3)
- REN (renin)
- RFC2 (replication factor C subunit 2)
- RPGRIP1L (RPGRIP1 like)
- SEC61A1 (SEC61 translocon subunit alpha 1)
- SLC12A3 (solute carrier family 12 member 3)
- SLC30A9 (solute carrier family 30 member 9)
- SLC37A4 (solute carrier family 37 member 4)
- SLC41A1 (solute carrier family 41 member 1)
- STX1A (syntaxin 1A)
- TBL2 (transducin beta like 2)
- TMEM270 (transmembrane protein 270)
- TMEM67 (transmembrane protein 67)
- TULP3 (TUB like protein 3)
- UMOD (uromodulin)
- VPS33A (VPS33A core subunit of CORVET and HOPS complexes)
- VPS33B (VPS33B late endosome and lysosome associated)
- VPS37D (VPS37D subunit of ESCRT-I)
- WDR19 (WD repeat domain 19)
- XPNPEP3 (X-prolyl aminopeptidase 3)

Phenotype: Abnormal renal tubule morphology
An abnormality of the renal tubules.
Identifier: HP:0000091
Synonyms: Abnormality of the renal tubule; Morphologic abnormality of the renal tubules
Parent terms: is a Abnormal nephron morphology
Child terms with annotated genes: Abnormal tubulointerstitial morphology (57); Renotubular dysgenesis (4); Renal tubular epithelial necrosis (5); Abnormal tubular basement membrane morphology (6); Abnormal renal tubular epithelial morphology (23); Abnormal renal tubular lumen morphology (5); Renal tubular cyst (1)
